Set: PMC10243915-uxad037 Suppl Supplementary Table S1B-Table s3b.pdf-10-RFX1 RFX1
Species: Homo sapiens
Database: Enrichr library Rummagene transcription factors
Study: PMC10243915
Set type: gene sets mined from supplementary tables of open-access papers
Resource: https://rummagene.com/

Genes (37):
HSPA5, PHTF2, GCNT2, RAMAC, DBF4, GANAB, NAPG, SLC2A13, KMO, FRS2, TAF3, COQ5, COPA, FAM8A1, PSMG1, GMFB, ACTN4, ECT2, EPSTI1, KRABD3, CIC, CPSF7, CAPZA2, MRPL13, PHF5A,
CELF1, USP11, RAMACL, UBAP2, STK35, NUTM1, ERO1B, PCGF1, NSMCE4A, SS18, JAK1, SAMD9L
